GO term: phospholipid-hydroperoxide glutathione peroxidase activity
Species: Mus musculus
Database: Gene Ontology annotations
Description: Catalysis of the reaction: a hydroperoxy polyunsaturated fatty acid + 2 glutathione = a hydroxy polyunsaturated fatty acid + glutathione disulfide + H2O.
Identifier: GO:0047066
Parent terms: is a peroxidase activity
Aspect: molecular function
Evidence codes: EXP inferred from experiment; IBA biological aspect of ancestor; IDA direct assay; IEA electronic annotation; ISO sequence orthology; ISS sequence or structural similarity

Genes annotated directly (11):
- Gsta3 (glutathione S-transferase, alpha 3): enables, ISO
- Mgst3 (microsomal glutathione S-transferase 3): enables, IEA
- Gsta1 (glutathione S-transferase, alpha 1 (Ya)): enables, ISS; IEA; ISO
- Mgst2 (microsomal glutathione S-transferase 2): enables, IEA
- Gpx1 (glutathione peroxidase 1): enables, EXP PMID:36608588; EXP PMID:9195979; IEA; ISS; 1 more
- Gpx4 (glutathione peroxidase 4): enables, IDA PMID:25402683; IDA PMID:29290465; IEA; IBA; 1 more
- Cp (ceruloplasmin): enables, ISS; IEA; ISO
- Gpx2 (glutathione peroxidase 2): enables, IEA; ISS; ISO
- Ptges (prostaglandin E synthase): enables, IEA
- Gsta2 (glutathione S-transferase, alpha 2 (Yc2)): enables, ISS; ISO
- Gsta5 (glutathione S-transferase alpha 5): enables, ISO
